MYOM3 (Homo sapiens): relations recorded in curated interaction databases

MYOM3 interacts with AMOT (IntAct/BioGRID) [PMID 23414517]; ASH2L (IntAct/BioGRID) [PMID 23414517]; FEM1A (IntAct/BioGRID) [PMID 32296183]; GOLGA2 (IntAct) [PMID 32296183]; GORASP2 (IntAct/BioGRID) [PMID 32296183]; HYPK (BioGRID) [PMID 23272104]; NMI (IntAct/BioGRID) [PMID 32296183]; RND1 (BioGRID) [PMID 30797814]; RNF123 (BioGRID) [PMID 29676528]; TOP3B (BioGRID) [PMID 35748872].